# PMC6042247-NIHMS966841-supplement-Sup Table 2.xlsx-Gene Sets-PAX4 PAX4

Organism: Homo sapiens
Source: Enrichr library Rummagene transcription factors
Set type: gene sets mined from supplementary tables of open-access papers
Resource: https://rummagene.com/

Genes (58):
CCND3, COL6A2, IGFBP3, TST, ATF6, PGLYRP1, TFF3, PTGER4, IL2, MON2, PHTF2, HSPA1L, ADAM8, CTSO, KLF10, SDC2, GNPAT, GBP2, SLC3A1, GPR19, NUMB, RCL1, ALDH9A1, PPM1D, ABAT,
LGALS3BP, CGNL1, PFKP, ACTR3, DHCR24, TPX2, KIF23, ARRB1, GBP3, RETSAT, ITGB3, IL1B, KIF3B, LDHA, P4HA1, CHGA, ZYX, PSMD14, GTF2F1, COX7B, PLK4, IDH1, ACSS2, GBP1, MMP10,
SVIL, MAP2K3, NOXA1, SCNN1A, TNF, TUBA1A, MYH9, GSTM3

Study: PMC6042247
